# GO0006695 cholesterol biosynthetic process

Organism: Mus musculus
Source: miEAA, miRWalk GO mature

microRNAs (15):
mmu-miR-29a-3p, mmu-miR-17-5p, mmu-miR-136-5p, mmu-miR-297a-5p, mmu-miR-29c-3p, mmu-miR-26a-5p, mmu-miR-362-5p, mmu-miR-758-3p, mmu-miR-124-3p, mmu-miR-149-5p, mmu-miR-340-5p, mmu-miR-30e-5p, mmu-miR-29b-3p, mmu-miR-9-5p, mmu-miR-34b-5p
